Organism: Homo sapiens
Source: Harmonizome dataset NURSA Protein Complexes
Set type: protein complex
Association: protein-protein complex associations by identification of protein in complex recovered using IP-MS
Measurement: protein complex by immuno-precipitation followed by mass spectrometry

Genes (240):
ACTB, ACTC1, ACTL6A, ALYREF, ANLN, ANXA2, ARID2, BACC1, BCAS2, CCAR1, CCAR2, CCDC88C, CCT3, CCT5, CCT7, CDC5L, CFAP20, CHD8, CHEK2, CHERP, CNOT9, COPZ1, CPSF7, DDB1, DDIT4,
DDX17, DDX23, DDX39A, DDX3Y, DDX5, DDX50, DDX52, DHX15, DHX9, DIDO1, DSP, EEF1A1, EEF1A2, EEF2, EFTUD2, EIF3F, EIF4A1, EIF4A2, EIF4A3, ENO1, EWSR1, FIP1L1, FNBP4, FUS, GAPDH,
GATAD2B, GTF2I, GTF2IRD2B, GTF3C2, GTSE1, H1-1, H1-3, H2AC8, H2BC10, HCFC1, HELLS, HK2, HNRNPA1, HNRNPA2B1, HNRNPH2, HNRNPK, HNRNPM, HNRNPU, HNRNPUL1, HSP90AA1, HSP90AB1, HSPA1B, HSPA1L, HSPA2, HSPA5,
HSPA6, HSPA8, HSPB1, ILF2, KIF14, KIF23, KLF16, KLF5, LMNA, LSM2, MAD1L1, MATR3, MDC1, MKI67, MSH6, MYH9, NCAPD2, NCAPD3, NCAPG, NCAPG2, NCAPH, NCAPH2, NONO, NPM1, NUDT21,
NUMA1, NUP160, PAXBP1, PAXIP1, PCBP1, PCBP2, PDCD6, PFN1, PM20D2, PPP1CB, PRDX2, PRDX6, PRKDC, PRPF19, PRPF3, PRPF31, PRPF4, PRPF40A, PRPF6, PRPF8, PRR12, PRRC2A, PTBP1, PUF60, RACGAP1,
RANGAP1, RAVER1, RBM10, RBM14, RBM17, RBM25, RBM6, RBMXL1, RFC2, RFC3, RFC4, RFC5, RIF1, RPL10, RPL10A, RPL11, RPL13, RPL13A, RPL14, RPL15, RPL17P39, RPL18, RPL19, RPL21, RPL22,
RPL23, RPL23A, RPL27, RPL28, RPL3, RPL31, RPL34, RPL7, RPL7A, RPL8, RPLP0, RPLP1, RPLP2, RPRD2, RPS13, RPS14, RPS19, RPS2, RPS3, RPS3A, RPS4Y1, RPS7, RPS8, RUVBL1, RUVBL2,
RXRB, SART1, SCAF4, SEPTIN7, SEPTIN9, SERBP1, SF3A1, SF3B1, SF3B3, SF3B4, SFPQ, SMARCA1, SMARCA4, SMARCA5, SMC2, SMC4, SMN1, SMU1, SNRNP200, SNRNP40, SNRPA, SNRPA1, SNRPB2, SNRPD2, SNRPD3,
SNRPE, SNRPF, SNRPG, SNRPN, SP1, TAF15, TAF9, TARDBP, TBC1D20, TBL3, TCOF1, TERF2, TFIP11, TIGD1, TOP1, TOP2A, TOP2B, TRIM28, TRIP13, TUBA1B, TUBA1C, TUBA3E, TUBB, TUBB2A, TUBB3,
TUBB4B, TUBB6, TUBGCP2, U2AF1, U2AF2, U2SURP, UBA1, USP39, VIM, WDR5, WDR82, XRCC6, YLPM1, ZNF24, ZNF326

Set: BL2881 (CHEK2)
